# Enteric anendocrinosis

Organism: Homo sapiens
Source: Human Phenotype Ontology gene annotations

Near absence of small intestinal and colonic endocrine cells. This feature can be ascertained histopathologically and may also be manifested as a lack of staining for enteroendocrive markers such as synaptophysin.

Genes with this phenotype in their diseases (1):
- NEUROG3 (neurogenin 3): congenital malabsorptive diarrhea 4 (OMIM:610370, 3/3)

Identifier: HP:6001346
Parent terms: is a Abnormal intestine morphology
